Relations of Homo sapiens LEMD2 in curated interaction databases, through Pathway Commons

LEMD2 interacts with ADCY8 (BioGRID) [PMID 33961781]; ADGRE5 (IntAct/BioGRID) [PMID 28514442, 33961781]; AIM2 (IntAct/BioGRID) [PMID 25665578]; ANLN (BioGRID) [PMID 31586073]; ANO6 (IntAct/BioGRID) [PMID 28514442, 33961781]; ASPH (IntAct/BioGRID) [PMID 28514442, 33961781]; ATP2A1 (BioGRID) [PMID 33961781]; ATP2A3 (BioGRID) [PMID 33961781]; ATP2B2 (IntAct/BioGRID) [PMID 28514442, 33961781]; B4GAT1 (IntAct/BioGRID) [PMID 28514442, 33961781]; BACE2 (BioGRID) [PMID 33961781]; BCAR1 (IntAct) [PMID 28007913]; BMI1 (IntAct) [PMID 34316702]; BTF3 (BioGRID) [PMID 33644029]; C3orf52 (BioGRID) [PMID 33961781]; CCNF (BioGRID) [PMID 36114006]; CHRNA3 (IntAct/BioGRID) [PMID 28514442, 33961781]; CHRNA4 (BioGRID) [PMID 33961781]; CHRNA9 (IntAct/BioGRID) [PMID 26186194, 28514442, 33961781]; CHRNB1 (BioGRID) [PMID 33961781]; CHRNB3 (IntAct/BioGRID) [PMID 26186194, 28514442, 33961781]; CHRNB4 (BioGRID) [PMID 33961781]; CMKLR1 (BioGRID) [PMID 33961781]; CRELD1 (BioGRID) [PMID 33961781]; CSNK2B (BioGRID) [PMID 35271311].
LEMD2 interacts with DGCR2 (BioGRID) [PMID 33961781]; DLK1 (IntAct/BioGRID) [PMID 26186194, 28514442, 33961781]; FOXA1 (BioGRID) [PMID 30572598]; GATA3 (IntAct/BioGRID) [PMID 34591612]; GDPD5 (IntAct/BioGRID) [PMID 28514442, 33961781]; H4C1 (BioGRID) [PMID 30804502]; H4C11 (BioGRID) [PMID 30804502]; H4C12 (BioGRID) [PMID 30804502]; H4C13 (BioGRID) [PMID 30804502]; H4C14 (BioGRID) [PMID 30804502]; H4C15 (BioGRID) [PMID 30804502]; H4C16 (BioGRID) [PMID 30804502]; H4C2 (BioGRID) [PMID 30804502]; H4C3 (BioGRID) [PMID 30804502]; H4C4 (BioGRID) [PMID 30804502]; H4C5 (BioGRID) [PMID 30804502]; H4C6 (BioGRID) [PMID 30804502]; H4C8 (BioGRID) [PMID 30804502]; H4C9 (BioGRID) [PMID 30804502]; HAUS7 (IntAct/BioGRID) [PMID 26186194, 28514442, 33961781]; HMGN4 (BioGRID) [PMID 33961781]; HTR3A (IntAct/BioGRID) [PMID 28514442, 33961781]; IFI16 (BioGRID) [PMID 25693804]; IFI6 (BioGRID) [PMID 33961781]; IRF2 (IntAct/BioGRID) [PMID 30833792].
LEMD2 interacts with KCNA10 (IntAct/BioGRID) [PMID 28514442]; KCNA2 (BioGRID) [PMID 33961781]; KCNA5 (IntAct/BioGRID) [PMID 28514442]; KCNC4 (IntAct/BioGRID) [PMID 28514442]; KCNK1 (BioGRID) [PMID 33961781]; KIF14 (BioGRID) [PMID 31586073]; LGR5 (BioGRID) [PMID 33961781]; LMBR1L (BioGRID) [PMID 31073040]; LMNA (IntAct/BioGRID) [PMID 16339967, 29568061, 32344865]; MME (IntAct/BioGRID) [PMID 28514442]; NF2 (BioGRID) [PMID 26549023]; NHLRC2 (BioGRID) [PMID 31594818]; NKX2-1 (BioGRID) [PMID 28192407]; NOP56 (IntAct/BioGRID) [PMID 26496610]; NUP35 (BioGRID) [PMID 32344865]; OGT (BioGRID) [PMID 32994395]; PBXIP1 (BioGRID) [PMID 33961781]; PDE3A (BioGRID) [PMID 33961781]; PLD3 (BioGRID) [PMID 35007762]; PRC1 (BioGRID) [PMID 31586073]; PRKN (BioGRID) [PMID 35509820]; PRNP (BioGRID) [PMID 36543142]; RNF113A (BioGRID) [PMID 35819319]; RNF4 (BioGRID) [PMID 29180619]; RPL10 (IntAct/BioGRID) [PMID 26496610].
LEMD2 interacts with RYBP (IntAct) [PMID 34316702]; SAAL1 (BioGRID) [PMID 33961781]; SGCA (BioGRID) [PMID 26186194]; SGSM3 (IntAct/BioGRID) [PMID 28514442, 33961781]; SH2D3C (IntAct/BioGRID) [PMID 31980649]; SH3KBP1 (BioGRID) [PMID 19531213]; SKA3 (BioGRID) [PMID 33106477]; SLC39A12 (IntAct/BioGRID) [PMID 28514442]; SLC39A4 (IntAct/BioGRID) [PMID 26186194, 28514442, 33961781]; SLC39A8 (IntAct/BioGRID) [PMID 28514442, 33961781]; SLC7A1 (IntAct/BioGRID) [PMID 28514442, 33961781]; SORT1 (IntAct/BioGRID) [PMID 26496610]; SOX2 (BioGRID) [PMID 34732716]; SSBP3 (IntAct/BioGRID) [PMID 30833792]; SYNCRIP (IntAct/BioGRID) [PMID 26496610]; SYNE4 (BioGRID) [PMID 26186194]; TCF7L2 (IntAct/BioGRID) [PMID 30833792]; TGOLN2 (BioGRID) [PMID 35696571]; TMEM169 (BioGRID) [PMID 33961781]; TMEM74 (BioGRID) [PMID 33961781]; TRIM67 (BioGRID) [PMID 36215168]; TSPAN15 (BioGRID) [PMID 33961781]; TSPAN5 (BioGRID) [PMID 26186194]; TTYH1 (BioGRID) [PMID 33961781]; UPK1A (IntAct/BioGRID) [PMID 28514442].
LEMD2 interacts with UQCR11 (BioGRID) [PMID 33961781]; VTN (IntAct/BioGRID) [PMID 28514442]; ZDHHC12 (BioGRID) [PMID 33961781]; ZRANB1 (BioGRID) [PMID 35944360].